# WRKY71 (AT1G29860) (part 3 of 3)

Organism: Arabidopsis thaliana
Source: AGRIS AtRegNet

DAP-seq targets, PMID 27203113, continued:
AT5G46140, AT5G46195, AT5G46260, AT5G46295, AT5G46325, AT5G46490, AT5G46510, AT5G46645, AT5G46720, AT5G46780, AT5G46871, AT5G46873, AT5G46890, AT5G46900, AT5G46910, AT5G46950, AT5G46960, AT5G47020, AT5G47050, AT5G47070, AT5G47150, AT5G47170, AT5G47190, AT5G47225, AT5G47250,
AT5G47300, AT5G47380, AT5G47390, AT5G47400, AT5G47420, AT5G47480, AT5G47600, AT5G47635, AT5G47690, AT5G47700, AT5G47710, AT5G47730, AT5G47740, AT5G47920, AT5G47950, AT5G47980, AT5G48020, AT5G48110, AT5G48130, AT5G48140, AT5G48175, AT5G48420, AT5G48430, AT5G48440, AT5G48540,
AT5G48560, AT5G48605, AT5G48610, AT5G48650, AT5G48657, AT5G48680, AT5G48710, AT5G48730, AT5G48770, AT5G48780, AT5G48900, AT5G48960, AT5G49000, AT5G49040, AT5G49110, AT5G49120, AT5G49170, AT5G49430, AT5G49448, AT5G49470, AT5G49525, AT5G49540, AT5G49560, AT5G49580, AT5G49665,
AT5G49680, AT5G49770, AT5G49945, AT5G50120, AT5G50130, AT5G50140, AT5G50190, AT5G50220, AT5G50330, AT5G50460, AT5G50805, AT5G50860, AT5G51160, AT5G51180, AT5G51270, AT5G51300, AT5G51340, AT5G51380, AT5G51400, AT5G51410, AT5G51470, AT5G51490, AT5G51590, AT5G51620, AT5G51680,
AT5G51730, AT5G51780, AT5G51795, AT5G51800, AT5G51812, AT5G52030, AT5G52050, AT5G52055, AT5G52140, AT5G52370, AT5G52390, AT5G52410, AT5G52530, AT5G52800, AT5G52810, AT5G52815, AT5G52840, AT5G52850, AT5G52880, AT5G53020, AT5G53030, AT5G53050, AT5G53110, AT5G53135, AT5G53380,
AT5G53420, AT5G53486, AT5G53588, AT5G53590, AT5G53592, AT5G53742, AT5G53830, AT5G53840, AT5G53910, AT5G53940, AT5G53990, AT5G54062, AT5G54145, AT5G54148, AT5G54170, AT5G54240, AT5G54370, AT5G54400, AT5G54460, AT5G54620, AT5G54710, AT5G54720, AT5G54760, AT5G54780, AT5G54790,
AT5G54860, AT5G54870, AT5G54920, AT5G55040, AT5G55055, AT5G55056, AT5G55100, AT5G55132, AT5G55180, AT5G55270, AT5G55350, AT5G55460, AT5G55510, AT5G55530, AT5G55550, AT5G55560, AT5G55610, AT5G55660, AT5G55970, AT5G55980, AT5G56070, AT5G56140, AT5G56350, AT5G56400, AT5G56452,
AT5G56530, AT5G56560, AT5G56570, AT5G56590, AT5G56610, AT5G56745, AT5G56747, AT5G56960, AT5G56975, AT5G56980, AT5G57000, AT5G57040, AT5G57120, AT5G57181, AT5G57230, AT5G57340, AT5G57400, AT5G57480, AT5G57500, AT5G57510, AT5G57535, AT5G57625, AT5G57710, AT5G57720, AT5G57747,
AT5G57785, AT5G57790, AT5G57820, AT5G57890, AT5G58000, AT5G58100, AT5G58150, AT5G58280, AT5G58410, AT5G58412, AT5G58530, AT5G58595, AT5G58610, AT5G58720, AT5G58740, AT5G58750, AT5G58784, AT5G58900, AT5G58920, AT5G59070, AT5G59080, AT5G59170, AT5G59190, AT5G59260, AT5G59270,
AT5G59330, AT5G59360, AT5G59410, AT5G59490, AT5G59500, AT5G59640, AT5G59662, AT5G59680, AT5G59700, AT5G59740, AT5G59760, AT5G59770, AT5G59790, AT5G59830, AT5G59930, AT5G59990, AT5G60000, AT5G60010, AT5G60150, AT5G60250, AT5G60270, AT5G60280, AT5G60310, AT5G60320, AT5G60380,
AT5G60530, AT5G60548, AT5G60570, AT5G60580, AT5G60615, AT5G60700, AT5G60710, AT5G60730, AT5G60750, AT5G60966, AT5G60978, AT5G60980, AT5G61100, AT5G61120, AT5G61260, AT5G61330, AT5G61470, AT5G61550, AT5G61560, AT5G61660, AT5G61880, AT5G61890, AT5G61940, AT5G61950, AT5G62130,
AT5G62140, AT5G62150, AT5G62260, AT5G62350, AT5G62420, AT5G62460, AT5G62610, AT5G62720, AT5G62760, AT5G62770, AT5G62970, AT5G63168, AT5G63200, AT5G63340, AT5G63370, AT5G63500, AT5G63620, AT5G63990, AT5G64030, AT5G64090, AT5G64100, AT5G64120, AT5G64170, AT5G64250, AT5G64395,
AT5G64460, AT5G64541, AT5G64550, AT5G64552, AT5G64685, AT5G64690, AT5G64710, AT5G64735, AT5G64830, AT5G64850, AT5G64880, AT5G65130, AT5G65166, AT5G65305, AT5G65320, AT5G65370, AT5G65380, AT5G65440, AT5G65470, AT5G65480, AT5G65490, AT5G65500, AT5G65560, AT5G65676, AT5G65920,
AT5G65925, AT5G66060, AT5G66070, AT5G66220, AT5G66260, AT5G66310, AT5G66340, AT5G66390, AT5G66490, AT5G66580, AT5G66590, AT5G66600, AT5G66670, AT5G66675, AT5G66790, AT5G66800, AT5G66820, AT5G66900, AT5G66910, AT5G67020, AT5G67050, AT5G67150, AT5G67200, AT5G67340, AT5G67350,
AT5G67410, AT5G67411, AT5G67430, AT5G67510, AT5G67540, AT5G67620, AT5G67630, AT5G67640, AT5MAT, ATAUX2-11, ATB' DELTA, ATB' GAMMA, ATBCAT-5, ATBET12, ATBFRUCT1, ATCRT1, ATCS, ATCSLA09, ATE1, ATFP8, ATG2, ATG8G, ATG8H, ATGLR1.2, ATGP4,
ATH9, ATHAL3B, ATHM2, AtIPCS2, AtIPCS3, ATJ1, ATK5, ATL15, ATL2, ATL3, ATL5, ATLIG4, ATM, ATM1, ATMAP65-6, ATMDAR2, ATML1, ATMND1, ATMPK8, ATMS1, AtMYB103, ATN1, ATNTH1, ATP-PRT1, ATPMEPCRC,
ATPMEPCRD, ATPQ, ATR2, ATRER1C1, ATRX, ATS1, ATSAC1B, ATSDI1, AtSec20, ATSPO11-1, ATSYTF, ATTPPA, ATX2, AUG3, AUX1, AZG1, AZG2, AZI1, B ALPHA, B120, BAG1, BAK1, BAM1, BAM2, BAM4,
BAM6, BAM7, BAP2, BARS1, BASS2, BBX15, BBX18, BBX21, BBX28, BBX29, BBX30, BBX8, BCA4, BCDH BETA1, BEE1, BEE3, BEH1, BEH2, BETA-OHASE 2, BETA-VPE, BETAG4, BGAL1, BGAL12, BGAL17, BGAL5,
BGLU1, BGLU12, BGLU17, BGLU24, BGLU25, BGLU27, BGLU31, BGLU33, BGLU46, BHLH101, BHLH32, bHLH34, BHLH92, BI1, BIA1, BIG, BIGYIN, BIK1, BIN2, BIR1, BLH1, BLH11, BME3, BNQ2, BOB1,
BOP1, BOP2, BOU, BPC3, BPC7, BPEp, BPS1, BPS3, BRCA1, BRG1, BRG3, BRM, BRU6, BSK2, BSK3, BSK7, BSK9, BSL1, BST1, BSU1, BT2, BTI3, BXL1, BXL3, bZIP1,
BZIP17, bZIP2, BZIP27, BZIP28, bZIP4, bZIP43, BZIP53, bZIP58, BZIP60, BZO2H3, c-NAD-MDH1, CA1, CAD1, CAD6, CAF1b, CAF2, CAL, CalS7, CAM2, CAM3, CAM9, CAMBP25, CAMS1, Cand3, Cand6,
Cand8, CARA, CARB, CAS1, CAT1, CAT3, CAT4, CAX2, CAX4, CAX5, CB5-A, CB5-C, CB5-D, CB5-E, CBF1, CBL1, CBL5, CBL7, CBL9, CBP60G, CBSX4, CBSX6, CCD1, CCD8, CCoAOMT1,
CCP3, CCR1, CCR2, CCR4, CCX4, CDKB1;2, CDL1, CDS2, CDT1A, CDT1B, CEF, CEJ1, CEN2, CENP-C, CER3, CER7, CER9, CERK1, CES, CES101, CESA1, CESA4, CESA5, CEV1, CGLD27,
CHI, CHIA, ChiC, CHR1, CHR34, CHR5, CHX16, CHX17, CHX20, CHX26, CHX27, CHX9, CHY1, CID10, CID9, CINV1, CINV2, CIP1, CIP111, CIPK12, CIPK13, CIPK16, CIPK21, CIPK22, CIPK23,
CIPK4, CIPK5, CK1, CKA1, CKB3, CKI1, ckl12, CKL2, ckl4, CKX3, CKX4, CKX7, CLA1, CLC-C, CLC2, CLE1, CLE12, CLE13, CLE14, CLE17, CLE18, CLE20, CLE27, CLE41, CLE43,
CLE44, CLE6, CLE7, CLL1, CLPP4, CLPS5, CLT2, CLV1, CM2, CML37, CML43, CMPG2, CMT1, CNBT1, CNGC11, CNGC14, CNGC17, CNGC3, CNGC8, CNI1, CNX5, COBL1, COBL7, COL5, COL9,
COP1, COPT6, COR15B, CORI3, COX17, COX19-2, COX6B, CP1, CPC, CPD, CPFTSY, CPK14, CPK17, CPK18, CPK21, CPK22, CPK23, CPK26, CPK27, CPK29, CPK30, CPK31, CPK32, CPK5, CPK6,
Cpn60alpha2, Cpn60beta3, CPSF160, cPT1, CPZ, CR4, CR88, CRCK1, CRCK2, CRCK3, CRF2, CRF3, CRF5, CRK, CRK10, CRK11, CRK13, CRK14, CRK15, CRK18, CRK2, CRK20, CRK23, CRK24, CRK25,
CRK26, CRK28, CRK3, CRK31, CRK32, CRK34, CRK36, CRK38, CRK41, CRK5, CRL2, CRLK1, CRU2, CSA1, CSD1, CSLA02, CSLA03, CSLA07, CSLA11, CSLA14, CSLB01, CSLD2, CSLD5, CSLD6, CSLE1,
CSLG2, CSLG3, CSN5A, CSN5B, CSN6B, CST, CSTF77, CTEXP, CTF2B, CuAO1, CUC2, CUC3, CUL3, CW9, CWINV2, CWINV5, CXE20, CXXS1, CYCA1;1, CYCA2;1, CYCA2;3, CYCA2;4, CYCD1;1, CYCD2;1, CYCD3;1,
CYCD3;3, CYCD4;1, CYCD4;2, CYCD6;1, CYCH;1, CYP51G2, CYP702A3, CYP702A7P, CYP705A12, CYP705A13, CYP705A15, CYP705A18, CYP705A19, CYP705A2, CYP705A20, CYP705A22, CYP705A24, CYP705A25, CYP705A28, CYP705A3, CYP705A33, CYP705A5, CYP705A6, CYP706A1, CYP706A3,
CYP706A4, CYP706A7, CYP707A1, CYP707A3, CYP71, CYP710A3, CYP714A2, CYP718, CYP71A12, CYP71A19, CYP71A21, CYP71A27, CYP71B14, CYP71B19, CYP71B2, CYP71B22, CYP71B23, CYP71B24, CYP71B27, CYP71B3, CYP71B30P, CYP71B38, CYP71B6, CYP71B7, CYP71B8,
CYP721A1, CYP724A1, CYP72A14, CYP72A7, CYP72A8, CYP735A2, CYP78A5, CYP78A8, CYP78A9, CYP79B2, CYP81D1, CYP81D3, CYP81D7, CYP81D8, CYP81F3, CYP81K1, CYP81K2, CYP82C3, CYP82C4, CYP82F1, CYP83A1, CYP83B1, CYP84A4, CYP86A2, CYP86A4,
CYP86A7, CYP86A8, CYP87A2, CYP89A2, CYP89A3, CYP96A1, CYP96A13, CYP96A4, CYS2, CYSC1, CYT1, CZF1, D27, D2HGDH, DABB1, DAF1, DAR3, DAR4, DAR6, DAW1, DCAF1, DCI1, DCL3, DCL4, DCP2,
DCP5, DCP5-L, DD18, DDB1A, ddf2, DDI1, DEG12, DEK1, DEL1, DEL3, delta-ADR, DELTA-OAT, DET2, DET3, DEX1, DFL1, DFL2, DGAT2, DGAT3, DGK2, DGL, DGS1, DHAR3, DIN2, DIN9,
DIR6, DJ1F, DL1, DL1C, DL1E, DLAH, DME, DML2, DMP1, DMR6, DMS3, DOF1, DOF2, DOF4.3, DOF4.5, DOGT1, DOX1, DPA4, DPB, DRB3, DRB5, DREB1A, DRIP1, DRM2, DRM3,
DSEL, DSPTP1, DSS1(I), DTA2, DUF6, DUF7, DUR3, DWA3, DWF1, DWF4, E12A11, E2F3, EB1B, EB1C, EC1.4, ECA2, ECA3, ECIP1, ECT10, ECT6, EDA10, EDA18, EDA21, EDA3, EDA31,
EDA36, EDA39, EDA40, EDA6, EDA8, EDS5, EER4, EFE, EHD2, EIF2, EIF2 ALPHA, EIF3B-2, EIF4A-2, EIF4B1, EIF4E, eIFiso4G1, EIL1, EIL3, EIN2, EIN3, EIN4, ELC-Like, ELF4-L1, ELF4-L4, ELF5A-3,
ELIP2, emb1138, EMB1290, EMB1303, emb1345, emb1441, EMB1444, emb1513, emb1967, emb1974, EMB2247, EMB2271, EMB2423, EMB2729, emb2738, emb2739, EMB2744, emb2746, EMB2753, EMB2766, EMB2768, EMB2773, EMB2785, EMB2795, EMB2799,
EMB2816, EMB3012, EMB3114, EMB3120, EMB3137, EMB3142, EMB3147, EMB975, EME1A, EMF2, EML1, EMS1, ENGase85A, ENODL14, ENODL17, ENODL18, ENODL22, ENODL5, ENODL6, ENODL9, ENP, ENT4, EP1, EP3, EPC1,
EPF1, EPF2, ER, ERCC1, ERD5, ERD7, ERDL6, ERF-1, ERF104, ERF13, ERF14, ERF15, ERF5, ERF53, ERF8, ERF9, ERG28, ERO1, ERO2, ERS1, ESE2, ESK1, ESL1, ESP, ETG1,
ETO1, ETP2, ETT, EXL4, EXLA3, EXO, EXO70B1, EXO70B2, EXO70C2, EXO70E1, EXO70E2, EXO70F1, EXO70H1, EXO70H2, EXO70H5, EXO70H7, EXO70H8, EXPA14, EXPA15, EXPA19, EXPA23, EXPA25, EXPA4, EXPA6, EXPA9,
EXT13, EXT3, EXT4, EYE, F8H, FAB1D, FACE2, FAD6, FAF2, FAH1, FANCM, FAR1, FAR4, FAS2, FASS, FATB, FBA4, FBA6, FBD1, FBH1, FBH2, FBW2, FC2, FCLY, FD3,
FDM1, FDM4, FEI1, FER, FEZ, FH19, FH4, Fh5, FH8, FHY1, FIP2, FKD1, FKGP, FLA1, FLA15, FLA5, FLC, FLDH, FLK, FLOT1, FLP, FLS4, FMO GS-OX3, FMO GS-OX4, FMO GS-OX5,
FOLB1, FP3, FPS1, FQR1, FRK1, FRO1, FRO2, FRO3, FRO5, FRO8, FRS1, FRS10, FRS2, FRS4, FRU, FRUCT5, FT, FTIP1, ftsh3, FTSH8, FTSZ2-2, FUM1, FUS3, FUS6, FUT4,
FUT5, FY, FZR2, G-TMT, G18F, G3Pp1, G3Pp3, G6PD6, GA20OX3, GA20OX5, GA2OX4, GA2OX5, GA2OX7, GA2OX8, GAD, GAD2, GAD4, GAE1, GAE6, GalAK, GALK, GAMMA CA1, GAMMA-ADAPTIN 1, GAMMA-TIP, GAPA-2,
GAPB, GAPC1, GAPCP-2, GASA4, GASA5, GATA1, GATA14, GATA20, GATA5, GATA6, GATA9, GATL10, GATL2, GATL3, GATL4, GATL5, GAUT6, GBF1, GBF3, GBF6, GCH, GCS1, GDAP1, GDH1, GDH2,
GDI1, GDU3, GDU5, GEA6, GER1, GER2, GF14 PHI, GGH2, GGH3, GGP3, GGPS4, GGT1, GH3.1, GH3.17, GH3.9, GH9B1, GH9B16, GH9B17, GH9B8, GH9C3, GID1A, GID1B, GID1C, GIK, GIL1,
GK-1, GL2, GL22, GL3, GLIP4, GLIP5, GLK2, GLL22, GLOX1, GLP5, GLP6, GLP8, GLR1.3, GLR2.1, GLR2.2, GLR2.5, GLR3.3, GLR5, GLX2-4, GMI1, GMII, GolS1, GolS2, GolS5, GORK,
GOS12, GOX3, GPAT1, GPP1, GPRI1, GR1, GRF10, GRF2, GRF3, GRF4, GRF6, GRF7, GRH1, GRI, GRIK1, GRIK2, GRL, GRP17, GRP19, GRP2, GRP2B, GRP3S, GRP9, GRX4, GRXC1,
GRXC2, GS1, GS2, GSA1, GSA2, GSO1, GSR 1, GSR2, GSTF2, GSTF7, GSTU10, GSTU11, GSTU18, GSTU23, GSTU27, GSTU3, GSTU8, GSTU9, GSTZ1, GTB1, GTC2, GTE2, GTL1, GTR1, GTR2,
GulLO2, GulLO3, GUS1, GYRB2, HA1, HA11, HA2, HA4, HA5, HA7, HAC4, HAE, HAI1, HAM2, HAM4, HAOX1, HAP13, HAP8, HAT2, HAT22, HAT3, HB-1, HB-2, HB-3, HB-7,
HB17, HB18, HB24, HB25, HB30, HB34, HB4, HB53, HBP5, HCAR, HCD1, HCEF1, HCF101, HCF136, HCF152, HCF164, HCF244, HDA18, HDA9, HDG1, HDG10, HDG11, HDG2, HDG3, HDG8,
HDH, HEI10, HEMA2, HEMG2, HERK1, HERK2, HGL1, HGO, HHP2, HINT 2, HIP1, HIPL2, HIPP25, HIR2, HIT3, HK2, HK5, HKT1, HLECRK, HMA2, HMA3, HMA5, HMG1, HMG2, HMGB2,
HMGB3, HMGB5, HMGS, HMT-1, HO4, HOG1, HOL2, Hop1, HPT1, HR3, HRB1, HRS1, HSF A4A, HSFA7A, HSFB3, HSFB4, HSI2, HSK, HSL1, HST, HTA11, HTB9, HUB2, HVA22A, HVA22C,
HVA22J, HVA22K, HWI1, HXK2, HXK3, HYP1, I-2, IAA10, IAA14, IAA18, IAA2, IAA28, IAA30, IAA7, IAA8, IAA9, IAGLU, IAMT1, IBM1, IBR1, ICK1, ICK3, ICK6, ICR1, ICS2,
IDD1, IDD12, IDD14, IDD5, IDL1, IDL2, IDL3, IDL4, IDL5, IDN2, IGMT2, IGMT3, IGMT4, IIL1, IKU2, ILA, ILL3, ILL5, ILL6, ILR2, ILR3, IMPA-1, INT4, IOS1, iPGAM1,
iPGAM2, IPK1, IPP2, IPS1, IPT1, IPT5, IPT7, IPT8, IQD1, IQD13, IQD19, iqd21, IQD22, IQD23, IQD24, IQD25, IQD26, IQD6, IRE1-1, IREG3, IRT1, IRT3, IRX1, IRX12, IRX14,
IRX15-L, ISA1, ISU1, IWS1, J3, J8, JAG, JAL31, JAL34, JAR1, JAZ1, JAZ10, JAZ3, JAZ5, JAZ6, KAC1, KAN, KAN2, KAN3, KAT1, KAT3, KCO5, KCR2, KCS1, KCS10,
KCS12, KCS15, KCS19, KCS3, KCS5, KCS8, KDR, KEA1, KEA4, KEA6, KICP-02, Kin3, KINESIN-12B, KING1, KIPK, KOR2, KP1, KRP6, KT1, KT2/3, KTI1, KU70, KUP6, KUP7, LAC10,
LAC12, LAC17, LAC5, LACS1, LACS3, LACS4, LACS9, LAF3, LAG13, LARP1a, LAS, LAS1, LAZ1, LBD1, LBD11, LBD13, LBD16, LBD19, LBD21, LBD24, LBD26, LBD31, LBD35, LBD41, LBD5,
LBD9, LCR12, LCR16, LCR17, LCR18, LCR22, LCR23, LCR24, LCR25, LCR27, LCR29, LCR31, LCR34, LCR36, LCR37, LCR38, LCR39, LCR40, LCR43, LCR47, LCR48, LCR5, LCR54, LCR59, LCR6,
LCR60, LCR71, LCR72, LCR84, LDOX, LEA3, LEA7, LECRKA4.1, LECRKA4.2, LECRKA4.3, LEJ1, LEW1, LFY, LGT8, LGT9, LHCB2.1, LHCB3, LHT1, LHT7, LIG1, LIG6, LigB, LINC4, LNG1, LOB,
LOG1, LOG3, LOG4, LOG5, LOG6, LOH1, LOL1, LOL2, LON3, LOS1, LOV1, LOX1, LOX2, LOX3, LOX4, LOX5, LPA1, LPLAT2, LPPepsilon1, LPPepsilon2, LPR2, LQY1, LRB1, LSF1, LSH4,
LSM6A, LSU2, LSU4, LTI65, LTI78, LUH, LUL3, LUL4, LUT2, LYK4, LYK5, LYM2, LZF1, MAA3, MAC5A, MAG2, MAKR1, MAKR5, MAKR6, MAMI, MAML-4, MAP1B, MAP65-1, MAP65-2, MAP65-5,
MAP70-3, MAPKKK13, MAPKKK14, MAPKKK15, MAPKKK18, MAPKKK21, MAPKKK5, MAX2, MBD3, MBD7, MBF1C, MC2, MC5, MCA2, MCM2, MDAR6, MDHAR, MEB2, MED10A, MED6, MED8, MEE14, MEE16, MEE23, MEE34,
MEE39, MEE44, MEE47, MEE49, MEE55, MEE62, MEE66, MEF29, MEF3, MEK1, MEMB11, MENG, MES1, MES14, MES15, MET1, MET18, MGH3, MGT4, MGT7, MIF1, MIF3, MIM, MIPS1, MIPS3,
MIR156c, MIR156d, MIR157a, MIR158a, MIR159c, MIR160a, MIR160b, MIR164b, MIR165a, MIR166a, MIR166b, MIR166e, MIR166f, MIR167a, MIR168a, MIR168b, MIR169a, MIR169e, MIR169h, MIR172c, MIR173, MIR319a, MIR391, MIR393a, MIR396b,
MIR397a, MIR399a, MIR399f, MIR407, MIR414, MIR447b, MIR777, MIR778, MIR779, MIR780, MIR827, MIR829, MIR839, MIR845a, MIR858a, MIR862, MIR863, MIR864, MIR869, MK, MKK2, MKK3, MKS1, ML3, MLO10,
MLO12, MLO14, MLO2, MLO3, MLO6, MLP328, MLP34, MMD1, MMP, MO1, MOM, MOR1, MORF4, MORF6, MOS7, MOT1, MOT2, MPK10, MPK11, MPK17, MPK2, MPK20, MPK4, MPK6, MRH2,
MRN1, MRPL11, MS2, MS5, MSH1, MSH3, MSL6, MSR2, MSRB7, MSRB9, MSS1, MT1A, mtACP2, MTHFR1, MTHFR2, mtHsc70-1, MTM1, MTM2, MTO1, MTPA2, MTR4, MUB4, MUG3, MUG7, MUR1,
MUR4, MVD1, MVP1, MYA1, MYA2, MYB1, MYB10, MYB102, MYB107, MYB108, MYB11, MYB116, MYB120, MYB121, MYB13, MYB15, MYB16, MYB17, MYB19, MYB2, MYB21, MYB23, MYB25, MYB29, MYB3,
MYB30, MYB36, MYB37, MYB39, MYB3R-3, MYB41, MYB45, MYB46, MYB47, MYB4R1, MYB50, MYB51, MYB53, MYB55, MYB57, MYB58, MYB61, MYB62, MYB63, MYB64, MYB66, MYB68, MYB70, MYB73, MYB78,
MYB79, MYB82, MYB84, MYB85, MYB86, MYB87, MYB92, MYB93, MYB96, MYB98, MYB99, MYBL2, MYC3, MYC4, NAC001, NAC023, NAC025, NAC032, NAC042, NAC044, NAC047, NAC048, NAC052, NAC053, NAC060,
NAC061, NAC062, NAC069, NAC074, NAC083, NAC086, NAC090, NAC094, NAC1, NAC102, NAC2, NAC6, NAD-ME2, NADK1, NAF1, NAI2, NAK, NAKR2, NAM, NANA, NAP1;3, NAP1;4, NARA5, NAS1, NAS2,
NAS4, NAT7, NAXT1, NCBP, NCED2, NCED3, NCED4, NCED6, NCS1, NDB1, NdhT, NdhU, NDL2, NDPK1, NDT1, NEK3, NEK5, NEK6, Nek7, NERD, NET1C, NF-YA10, NF-YA2, NF-YA3, NF-YA8,
NF-YB2, NF-YC3, NGA1, NGA2, NGA3, NGA4, NHL25, NHL3, NHO1, NIA1, NIA2, NiaP, NIC1, NIG, NIMIN-2, NIMIN1, NIP3;1, NIP4;2, NIP5;1, NIT2, NIT3, NLA, NLM1, NLP7, NodGS,
NOP56, NOXY2, NP1, nPAP, NPC1, NPC5, NPR3, NPR4, NPSN12, NPY5, NRAMP1, NRAMP5, NRP2, NRPA1, NRPB12, NRPB2, NRPB4, NRPC1, NRPD1A, NRPE5, NRT1.1, NRT1:2, NRT2.2, NRT2.3, NRT2.6,
NRT2:1, NS1, NSH5, NSI, NSL1, NST-K1, NTM1, NTMC2T2.1, NTMC2T4, NTRC, NUB, NUC-L1, NUDT12, NUDT18, NUDT3, NUDT4, NUDT5, NUDT6, NUDT8, NUDX13, NUDX19, NUDX25, NUDX26, NVL, OASA1,
OASA2, OASB, OASC, OBE1, OBE2, OBF5, OBP2, OBP4, OCT2, OCT6, OEP16-1, OFP13, OFP15, OFP17, OFP18, OFP8, OGG1, OLEO3, OLI2, OPCL1, OPR2, OPT1, OPT4, OPT6, OPT7,
OPT9, ORA59, ORC1B, ORG1, ORP1C, ORP3C, ORP4A, OSB3, OST1, OTP80, OVA6, OVA9, OWL1, OXS2, OZF2, P4H2, P4H5, P5CS1, P5CS2, PA200, PAB1, PAB2, PAB7, PAD3, PAH2,
PAKRP1, PAL1, PANK1, PANK2, PAO3, PAP1, PAP14, PAP22, PAP3, PAP5, PAP7, PAP9, PAPS2, PAPS3, PAT1, PBE1, PBL1, PBP1, PC-MYB1, PCK2, PCR2, PCS2, PDE135, PDE149, pde194,
PDE334, PDE337, PDF2, PDF2.1, PDIL1-2, PDIL1-6, PDIL5-4, PDK, PDLP2, PDV2, pEARLI4, PEN1, PEN2, PEN3, PEP7, PEPKR1, PEPKR2, PER4, PER64, PERK10, PERK11, PERK15, PERK2, PERK3, PERK6,
PERK9, PES2, PEX11A, PEX11D, PEX6, PFA-DSP2, PFA-DSP3, PFA-DSP5, PFD3, PFI, PFK1, PFK3, PG2, PGAZAT, PGGT-I, PGL1, PGLCT, PGM, PGP1, PGSIP2, PGSIP7, PH1, PHB3, PHL1, PHO1,
PHS1, PHT1;1, PHT1;2, PHT1;3, PHT1;4, PHT1;9, PHT3;2, PHT4;1, PHV, PHYC, PHYLLO, PI-4KBETA2, PID, PIE1, PIL1, PIL5, PIN6, PIP5K2, PIP5K3, PIP5K9, PIRL1, PIRL2, PIRL4, PIRL6, PIRL8,
PIT1, PK3, PKDM7D, PKP-BETA1, PKp3, PKR2, PKT3, PLC1, PLC8, PLC9, PLDALPHA1, PLDALPHA2, PLDDELTA, PLDGAMMA1, PLL2, PLL3, PLL4, PLL5, PLP4, PLP6, PMD2, PME2, PME3, PME38, PME61,
PMEAMT, PMSR2, PMT1, PMT5, PMT6, PNP-A, PnsL4, POLA2, Pol{lambda}, POR C, PP2-A13, PP2-A14, PP2-A3, PP2-A5, PP2-A7, PP2-A8, PP2-B1, PP2-B12, PP2-B13, PP2-B14, PP2-B5, PP2-B6, PP2C5, PP2C52, PP2C74,
PPa6, PPC1, PPC2, PPI2, PPK1, pPLAIIIbeta, PPX2, PR-1-LIKE, PRA1.G2, PRAF1, PRE1, PRE5, PREP1, PREP2, PRH75, PRHA, PRK, PRL, PROPEP2, PROPEP3, PROT1, PROT2, PRP40A, PRPL35, PRR1,
PRR5, PRR7, PRS3, PRX52, PRXCA, PRXR1, PSAD-2, PSAH-1, PSAT1, PSB29, PSBX, PSBY, PSD1, PSD2, PSEUDOSRKA, PSF1, PSI-P, PSK1, PSK2, PSK3, PSK4, PSK6, PSKR1, PSKR2, PSRP3/1,
PSY1, PSY1R, PTAC12, PTAC17, PTAC18, PTB1, PTF1, PTI1-4, PTL, PTR1, PTR2, PTR3, PTR4, PUB12, PUB13, PUB14, PUB17, PUB18, PUB22, PUB23, PUB24, PUB25, PUB26, PUB43, PUB54,
PUCHI, PUM11, PUM13, PUM25, PUM6, PUP1, PUP14, PUP15, PUP18, PUP7, PUP8, PUR ALPHA-1, PUX2, PUX4, PYD1, PYD2, PYR4, QQT1, QQT2, QRT2, QSOX1, QWRF2, RAB8C, RABA1b, RABA1c,
RABA1e, RABA2c, RABA2D, RABA4a, RABA6b, RABB1a, RABC2b, RAC6, RAD5, RAD54, RAD9, RALFL21, RALFL22, RALFL27, RALFL30, RALFL34, RAN1, RAN4, RAP2.10, Rap2.6L, RAP2.7, RAP2.9, RAPTOR2, RAV2, RBE,
RBL7, RBOH F, RBOHD, RBP31, RBP45A, RBP47A, RBP47C, RBP47C', RCD1, RCI3, RD21A, RD21B, RD22, RDUF1, RECA1, RECQSIM, REF4, REV, REV3, RFC1, RFC3, RFI2, RFR1, RGA1, RGD3,
RGF2, RGF7, RGF8, RGL1, RGL2, RGLG2, RGLG4, RGP1, RGP3, RGTA2, RGXT2, RGXT3, RHA1, RHA1B, RHD1, RHF1A, RHF2A, RHM3, RHS14, RHS19, RHS8, RIC10, RID3, RIF10, RIN13,
RIN3, RIN4, RIP4, RIPK, RK1, RK2, RK3, RKD3, RKD4, RKF1, RKP, RL2, RLK1, RLP11, RLP13, RLP15, RLP16, RLP18, RLP19, RLP2, RLP20, RLP21, RLP23, RLP30, RLP31,
RLP32, RLP33, RLP35, RLP36, RLP38, RLP4, RLP46, RLP47, RLP5, RLP52, RLP53, RLP56, RLP7, RLP9, RMA2, RMR1, RMV1, RNR1, ROC1, ROP9, ROPGEF1, ROPGEF11, ROPGEF14, ROPGEF4, ROPGEF5,
ROT3, RPA70D, RPK1, RPL23AA, RPL23AB, RPL24A, RPM1, RPN1A, RPN8A, RPP4, RPP5, RPS15, rps15ab, RPS2, RPS4, RPS5, RPS6, RPSAb, RPT2a, RR1, RR12, RR2, RR20, RR21, RR24,
RR3, RRA3, RRS1, RRTF1, RS2Z32, RS3, RS41, RSH3, RSH4, RSW10, RTFL11, RTFL21, RTFL4, RTFL8, RTL1, RTL2, RTV1, RUP2, RUXF, RVE8, RWP1, S6K2, SAC3C, SAC52, SAC8,
SAC9, SAD1, SAE2, SAG101, SAG20, SAG21, SAG24, SAL2, SAM-2, SAMC1, SAP10, SAP5, SAUL1, SAUR21, SAUR36, SAUR9, SBE2.2, SBT3.5, SBT4.12, SBT4.13, SBT5.4, SC3, SCI1, SCL13, SCL8,
SCP2, scpl14, SCPL15, scpl18, SCPL19, scpl20, scpl21, scpl26, scpl28, scpl30, scpl50, SCPL51, scpl6, SCRL12, SCRL19, SCRL21, SCRL9, SD1-29, SD2-5, SDE5, SDG16, SDG29, SDG4, SDH1-2, SDH2-3,
SDR3, SDR5, SEC, SEC14, SEC15B, SEC1B, SEC5B, SEC6, SEC8, SECE1, SEF, SEH, SEN1, SEP1, SERAT2;1, SERK4, SERK5, SERPIN1, SFC, SFP1, SGT, SGT1A, SGT1B, SHA1, SHB1,
SHM2, SHM7, SHN2, SHP1, SHS1, SHV3, SIB1, SIEL, SIGA, SIP1, SIP2;1, SIP3, SIS, SIZ1, SK 11, SK15, SK18, SK32, SKdZeta, SKIP16, SKIP2, SKIP5, sks10, sks4, SKS6,
sks7, sks8, sks9, SLD1, SLK1, SLY2, SMAP1, smB, SMC3, SMO1-1, SMT2, SMZ, SNAP33, SNL4, SNRK2.3, SNX2b, SOBER1, SOBIR1, SOFL1, SOFL2, SOG1, SOL1, SOM, SOS2, SOX,
SP1L3, SPA3, SPD1, SPDS3, SPHK2, SPI, SPL, SPL1, SPL12, SPL14, SPPL3, SPPL4, SPPL5, SPS1F, SPT, SPT42, SPX4, SPY, SQD2, SQE3, SR1, SRC2, SRF5, SRF8, SRFR1,
SRO2, SRO4, SRO5, SRP3, SRPK4, SRS5, SS2, SS3, SSP, SSP4, STH, STI, STN7, STO, STOP1, STP1, STT3A, STY17, STZ, SUB1, SUC1, SUC2, SUC8, SULTR1;1, SULTR1;2,
SULTR3;2, SULTR3;4, SULTR4;1, SUP, SUR1, SUS1, SUVH6, SUVR1, SUVR2, SVB, SVL2, SWEET11, SWEET12, SWEET2, SWEET3, SWEET6, SWEET7, SWI3C, SYN2, SYN4, SYP111, SYP112, SYP121, SYP125, SYP131,
SYP32, SYP42, SYP73, SYTD, SZF1, TAA1, TADA, TAF6B, TAFII15, TAFII59, TAG1, TAP46, TAS1C, TAS3b, TBL15, TBL2, TBL21, TBL24, TBL25, TBL28, TBL32, TBL42, TBL6, TBL7, TBL8,
TBP1, TCH2, TCP16, TCP20, TCP4, TCX2, TEJ, TEL2, TEM1, TERT, TES, TET12, TET13, TET14, TFIIS, TFL1, TGA1, TGA6, TGA9, TH1, TH7, TH9, THE1, THO7, THY-2,
TI1, TIC110, Tic32-IVa, TIFY8, TIL2, TIM, TIM23-3, TIM50, TIP1, TIP1;3, TIP2, TIP4;1, TKI1, TLP1, TLP10, TLP4, TLP7, TLP9, TMAC2, TMKL1, TMN7, TOC64-III, TOC64-V, TOE2, TOM22-V,
TOP1BETA, TOPP1, TOR, TPC1, TPK1, TPK4, TPP, TPP2, TPPB, TPPD, TPPG, TPPJ, TPR10, TPR13, TPR9, TPS04, TPS8, TPST, TRE1, TRFL1, TRFL10, TRM14, TRM18, TRM21, TRM23,
TRM24, TRM25, TRM27, TRM4, TRM8, TRN1, TRN2, TRX2, TRY, TSBtype2, TSD2, TT10, TT2, TT7, TT8, TTA1, TTL3, TTL4, TTN7, TUA6, TUB2, TUB9, TYRDC, TZP, U2.2,
U2.5, UAP56a, UBA 2, UBC10, UBC16, UBC20, UBC25, UBC26, UBC33, UBC5, UBP11, UBP12, UBP16, UBP20, UBP21, UBQ9, UCC2, UCH1, UCNL, UCP5, UGD2, UGE3, UGE5, UGP1, UGT71B5,
UGT71C1, UGT71D1, UGT72B3, UGT72E1, UGT72E3, UGT74D1, UGT74F1, UGT74F2, UGT76B1, UGT76E1, UGT76E2, UGT78D1, UGT78D2, UGT84A1, UGT84A2, UGT85A2, UKL2, ULP1A, UMAMIT13, UMAMIT24, UMAMIT32, UMAMIT35, UMAMIT37, UMAMIT39-psi, UMAMIT42,
UMAMIT45, UPF3, UPI, UPS1, UPS3, UPS5, URE, URED, URH1, USPL1, UTR2, UTr7, UVH3, UVI4-LIKE, UVR3, UVR8, UXS3, UXS6, VAD1, VAMP725, VAMP727, VAT1, VCL1, VDAC1, VDAC3,
VEL1, VFB2, VHA-A, VHA-E3, VHP2;2, VIIIA, VIK, VIP4, VIP5, VLN4, VMA10, VND7, VOZ2, VPS26A, VPS35B, VPS46.2, VRN1, VRN5, VSR4, VSR5, VSR6, VSR7, VTC5, WAG1, WAK4,
WAKL10, WAKL2, WAKL4, WAKL5, WAKL6, WAT1, WAVE5, WAVH1, WAVH2, WCRKC1, WIH2, WIH3, WIP1, WIP4, WIP5, WIT1, WNK2, WNK3, WNK7, WOL, WOX1, WOX10, WOX14, WOX2, WOX4,
WR3, WRKY11, WRKY14, WRKY15, WRKY17, WRKY19, WRKY22, WRKY23, WRKY26, WRKY27, WRKY29, WRKY3, WRKY30, WRKY31, WRKY33, WRKY35, WRKY4, WRKY40, WRKY41, WRKY42, WRKY47, WRKY48, WRKY49, WRKY50, WRKY51,
WRKY53, WRKY54, WRKY55, WRKY58, WRKY60, WRKY62, WRKY7, WRKY71, WRKY72, WRKY75, WRKY8, WRKY9, WRR4, XBAT31, XBAT33, XBAT34, XEG113, XF1, XGD1, XIH, XLG2, XLG3, XND1, XRCC4, XRI1,
XT2, XTH18, XTH2, XTH20, XTH29, XTH30, XTH33, XTH4, XYL1, XYP2, Y14, YDA, YLS5, YLS7, YSL3, YUC3, YUC5, YUC8, ZAC, ZAR1, ZAT11, ZAT6, ZCF37, ZF1, ZF14,
ZF2, ZFHD1, ZFN2, ZFP1, ZFP8, ZIF1, ZIP11, ZIP2, ZIP5, ZIP7, ZIP9, ZPR1, ZTL, ZW18, ZW9, ZWI
